Compound: PD229470
Species: Homo sapiens
Database: Probes & Drugs

Targets (7):
- HPGD (15-hydroxyprostaglandin dehydrogenase): biochemical pActivity 5.1
- CYP2C9 (cytochrome P450 family 2 subfamily C member 9): biochemical pActivity 6.85
- CYP1A2 (cytochrome P450 family 1 subfamily A member 2): biochemical pActivity 5.65
- CYP3A4 (cytochrome P450 family 3 subfamily A member 4): biochemical pActivity 5.55
- CYP2D6 (cytochrome P450 family 2 subfamily D member 6 (gene/pseudogene)): biochemical pActivity 5.5
- CYP2C19 (cytochrome P450 family 2 subfamily C member 19): biochemical pActivity 6.15
- ALDH1A1 (aldehyde dehydrogenase 1 family member A1): biochemical pActivity 4.55
